Organism: Homo sapiens
Source: ChEA3 tissue library, lymphatic
Content: genes co-expressed with the factor in samples of this tissue

Co-expressed genes (300):
MPV17L, ZNF268, PFN1P2, ZNF674, ZNF141, ZNF780B, ZNF493, MYLK3, KRABD5, RP11-307A17.2, PDE6A, FOXL2NB, NANOG, PCDHGA8, ZNF329, ZNF506, WDR17, HNRNPA1P54, ZNF793, ZNF774, ATP6V0A2, PPP5D1P, MEF2C, ZNF790, PCDHGA6,
KIF6, PPIAL4G, YWHAQP5, MARCHF1, SAG, SLC35E3, GPALPP1, NOS1, FBXL2, CYB5R5, CSPG4P12, TMEM192, ZNF566, EFCAB5, CCDC122, COA1, SLC28A2, KIN, CA6, ZNF708, HYKK, MED28, ZNF441, ZBTB20, ICE2,
RP11-503N18.5, RP11-586D19.1, L2HGDH, ZNF585A, TMEM78, MYCBP2, SETX, LRRD1, DDX50P1, DMAC2L, CFAP97D1, KCNA7, TRMT10B, ITSN2, CTD-2245F17.3, ASB14, SHISAL2A, TRIM72, ZNF527, ZNF490, PCDHGA5, ZNF714, BNIP3P28, RP11-386I23.1, POU5F2,
ZNF594, C2orf81, ZNF626, PCDHA10, HERC4, ZNF737, RPAIN, ESR2, AC008686.1, SLC60A2, DISP2, FAM221A, SMAD2, ESCO1, TRIM38, ARL10, TCEANC2, ZNF765, AC016712.1, XKR9, CTC-281F24.3, ZNF283, LRCH3, SANBR, PEX26,
CDC40, ZNF160, MEIOC, SCAF11, HAP1, PAAF1, HTN3, NEMF, SLC13A4, MRPS17P1, BCL11A, KCNV1, RHD, KCNMB3, VPS13C, ZFP14, ZNF814, SMG1, ZNF396, ZNF439, RP11-10O17.1, ZKSCAN3, CYP4F8, KB-1980E6.2, LRRC57,
C8orf44, PGBD2, ZNF791, AGBL4, C17orf75, DNAJC10, P2RX5-TAX1BP3, RP5-859M6.1, KCNJ6, CACNG8, RP5-1198O20.5, DDX6, RPL29P25, FAM151B, STKLD1, GALR1, BBIP1, PCDHA4, OLA1P3, PUS7L, SMIM31, RP11-12J10.3, ARL17B, ZNF430, DOP1A,
SCAND2P, ZNF544, CENPC, AK7, ZNF670-ZNF695, DLEU1, RP11-77H9.1, MTFMT, ZNF26, CATSPERG, RP1-34L19.1, TMPRSS11BNL, RP11-339B9.1, TEX9, RNFT2, ZNF678, SPINK9, RSKR, ZNF419, CEACAM22P, ZNF37A, ZNF233, RP11-454F8.2, ZNF37BP, AC010886.2,
GABRG3, RP11-346I3.2, AC074141.3, RUNDC1, RESF1, AKAP9, CNTRL, SLC14A2, FBXO22, PLA2G2C, STX7, PGGT1B, RPS20P22, BTLA, RP11-566K19.12, ZNF492, CFAP418, MAP3K15, CRPPA, LINC02210, RP11-722G7.1, KIAA0586, HYPK, BCAS4, LYRM7,
ZNF440, RP11-209M4.1, BOD1L1, TSPAN10, CEP135, GCC2, ABC7-42404400C24.1, TUT4, CYP20A1, SETDB2, HLA-V, SPATA17, RP11-382D8.5, AP000769.1, ZNF320, ZNF660, RAD51B, CTC-539A10.7, NDUFV3, SLC19A4P, DMXL1, RPL13AP6, RP5-1000K24.2, ZNF321P, ZNF543,
ZNF616, ACBD7, POU5F1B, ZDHHC24, TERB1, ZNF253, TMEM154, METTL2B, ZSCAN5A, FRRS1L, RBM15, CEP295, ZMYM6, YAF2, FBXW7, VPS26AP1, CCDC18, NPFFR1, CD180, MOBP, ETFBKMT, RBM28, PPM1K, MGC2752, TRIP11,
AC074019.2, METTL21A, ZNF557, ZNF157, PNISR, ZNF721, ZNF525, RP11-484L7.2, ZNF606, PCDHA9, CARF, RRP8, ZNF100, SLC4A8, SLC25A21, TVP23C, HINFP, ZNF826P, QRSL1, CDK12, AGO3, C4orf36, RAD54L2, PMCHL1, LRIG2,
RPP14, SLF2, GSTT4, SLCO1A2, HLA-DQA1, ST18, RPL32P3, TBCK, OPRD1, LDHBP1, RPLP0P2, EPM2AIP1, AKAP13, XRCC2, RP11-59H7.1, NPAP1P3, CFAP107, CORIN, ORC4, TMEM14EP, TTC19, RP11-809N15.3, CCDC144BP, LINC02898, YES1P1

Transcription factor: ZNF546 (zinc finger protein 546)
